# Neuroendocrine carcinoma

Organism: Homo sapiens
Source: miEAA, MNDR precursor

microRNAs (135):
- hsa-mir-550a-3
- hsa-mir-376a-2
- hsa-mir-29b-1
- hsa-mir-9-1
- hsa-mir-329-1
- hsa-let-7f-1
- hsa-mir-9-2
- hsa-mir-103b-1
- hsa-mir-521-2
- hsa-let-7f-2
- hsa-mir-1302-7
- hsa-mir-548a-3
- hsa-mir-941-3
- hsa-mir-181b-1
- hsa-mir-103a-1
- hsa-mir-519a-1
- hsa-mir-105-2
- hsa-mir-548d-2
- hsa-mir-135a-1
- hsa-mir-101-1
- hsa-mir-129-1
- hsa-mir-516b-1
- hsa-mir-124-1
- hsa-mir-24-1
- hsa-mir-16-1
- hsa-mir-1302-5
- hsa-mir-19b-1
- hsa-mir-196a-2
- hsa-mir-516b-2
- hsa-mir-941-4
- hsa-mir-518a-2
- hsa-mir-9-3
- hsa-mir-3130-1
- hsa-mir-29b-2
- hsa-mir-320c-2
- hsa-mir-26a-2
- hsa-mir-514a-1
- hsa-mir-512-2
- hsa-mir-181a-1
- hsa-mir-3130-2
- hsa-mir-103a-2
- hsa-mir-133a-2
- hsa-mir-512-1
- hsa-mir-7-2
- hsa-mir-550a-1
- hsa-mir-181a-2
- hsa-mir-516a-1
- hsa-mir-7-3
- hsa-mir-378d-1
- hsa-mir-105-1
- hsa-mir-3179-2
- hsa-mir-155
- hsa-mir-135a-2
- hsa-mir-92a-2
- hsa-mir-550a-2
- hsa-mir-1285-2
- hsa-mir-21
- hsa-mir-450a-1
- hsa-mir-125b-2
- hsa-mir-941-1
- hsa-mir-509-3
- hsa-mir-3179-1
- hsa-mir-1302-1
- hsa-mir-320d-2
- hsa-mir-1-2
- hsa-let-7b
- hsa-mir-19b-2
- hsa-mir-514a-3
- hsa-mir-514a-2
- hsa-mir-509-1
- hsa-mir-103b-2
- hsa-mir-526a-2
- hsa-mir-1302-4
- hsa-mir-218-2
- hsa-mir-26a-1
- hsa-mir-24-2
- hsa-mir-515-2
- hsa-mir-125b-1
- hsa-mir-199a-2
- hsa-mir-1233-2
- hsa-mir-1285-1
- hsa-mir-320b-2
- hsa-mir-450a-2
- hsa-mir-329-2
- hsa-mir-516a-2
- hsa-mir-30c-2
- hsa-mir-3179-3
- hsa-mir-376a-1
- hsa-mir-7-1
- hsa-mir-320b-1
- hsa-mir-1302-2
- hsa-mir-194-2
- hsa-mir-515-1
- hsa-mir-129-2
- hsa-mir-30c-1
- hsa-mir-378d-2
- hsa-mir-181b-2
- hsa-mir-548a-2
- hsa-mir-521-1
- hsa-mir-153-1
- hsa-mir-320c-1
- hsa-mir-199a-1
- hsa-mir-513a-2
- hsa-mir-1302-6
- hsa-mir-194-1
- hsa-mir-518a-1
- hsa-mir-138-1
- hsa-mir-138-2
- hsa-mir-1302-3
- hsa-mir-550b-2
- hsa-mir-16-2
- hsa-mir-196a-1
- hsa-mir-548a-1
- hsa-mir-153-2
- hsa-mir-1-1
- hsa-mir-101-2
- hsa-mir-526a-1
- hsa-mir-1233-1
- hsa-mir-92a-1
- hsa-let-7a-3
- hsa-mir-509-2
- hsa-mir-124-2
- hsa-mir-128-2
- hsa-mir-320d-1
- hsa-mir-133a-1
- hsa-mir-1302-8
- hsa-mir-513a-1
- hsa-mir-128-1
- hsa-mir-548d-1
- hsa-mir-218-1
- hsa-let-7a-2
- hsa-mir-124-3
- hsa-let-7a-1
- hsa-mir-550b-1
- hsa-mir-519a-2
